apraxia
Homo sapiens, Alliance of Genome Resources disease annotations

An agnosia that is a loss of the ability to map out physical actions in order to repeat them in functional activities.

Identifier: DOID:0060135
Synonyms: apraxia of phonation; apraxias; articulatory apraxia; Articulatory Dyspraxia; articulatory dyspraxias; CAS
Parent terms: is a agnosia; is a Psychomotor Disorders
Child terms with annotated genes: early-onset ataxia with oculomotor apraxia and hypoalbuminemia (1); spinocerebellar ataxia with axonal neuropathy 2 (1); ataxia-oculomotor apraxia 3 (1); Wieacker-Wolff syndrome (1); ocular motor apraxia, Cogan type (1); ataxia-oculomotor apraxia 4 (1); speech-language disorder-1 (1)
Evidence codes: IAGP association of genotype and phenotype

Associated genes (1):
- SMG9 (SMG9 nonsense mediated mRNA decay factor): implicated, IAGP

Further genes annotated to more specific terms (7):
- DSCAML1 (DS cell adhesion molecule like 1)
- SETX (senataxin)
- ZC4H2 (zinc finger C4H2-type containing)
- PIK3R5 (phosphoinositide-3-kinase regulatory subunit 5)
- APTX (aprataxin)
- PNKP (polynucleotide kinase 3'-phosphatase)
- FOXP2 (forkhead box P2)
